SNARE complex
Xenopus tropicalis, Gene Ontology annotations

A protein complex involved in membrane fusion; a stable ternary complex consisting of a four-helix bundle, usually formed from one R-SNARE and three Q-SNAREs with an ionic layer sandwiched between hydrophobic layers. One well-characterized example is the neuronal SNARE complex formed of synaptobrevin 2, syntaxin 1a, and SNAP-25.

Identifier: GO:0031201
Parent terms: is a membrane protein complex; part of cytoplasm
Child terms with annotated genes: synaptobrevin 2-SNAP-25-syntaxin-1a-complexin I complex (1); synaptobrevin 2-SNAP-25-syntaxin-1a complex (2)
Aspect: cellular component
Evidence codes: IBA biological aspect of ancestor; IEA electronic annotation

Genes annotated directly (2):
- LOC100491227 (synaptosomal-associated protein 25): part of, IEA; IBA
- snap23 (synaptosome associated protein 23kDa): part of, IEA; IBA

Genes annotated directly: part of, IBA (35):
vti1a stx1b cplx1 cplx4 znf385b vamp8 stx3 sec22b vamp1 vamp7 XB5845204 napg snx4 stx5 cplx2 vamp3 bet1 stx1a vamp2 bet1l stx18 vamp4 stx7 gosr2 use1
vti1b stx16 lman1l bnip1 stx4 stx2 tsnare1 gosr1 snap29 stx12

Further genes annotated to more specific terms (3):
napb, napa, snap25
